Phenotype: abnormal cerebellum vermis morphology
Species: Mus musculus
Database: Mouse Genome Informatics, Mammalian Phenotype annotations of single-gene genotypes
Description: any structural anomaly of the narrow medial zone between the two hemispheres of the cerebellum that is delimited by two longitudinal furrows; it may be continuous with the cerebellar hemispheres in some areas of the cerebellum, e.g., dorsally, or separated by deeper fissues in others (e.g., ventrally); it receives inputs from the spinocerebellar tracts which carry to the vermis information on the position and balance of the torso, and it sends projections to the fastigial nucleus of the cerebellum, which then sends output to the vestibular nuclei
Identifier: MP:0000864
Synonyms: abnormal cerebellar vermis morphology; abnormal spinocerebellum morphology vermis part; abnormal vermis morphology
Parent terms: is a abnormal cerebellar cortex morphology
Child terms with annotated genes: absent cerebellum vermis (3); cerebellum vermis hypoplasia (10); abnormal cerebellum anterior vermis morphology (10); abnormal cerebellum posterior vermis morphology (8); abnormal cerebellum vermis lobule morphology (9)

Genes whose perturbation gives this phenotype (19):
- Ahi1 (Abelson helper integration site 1): Ahi1<tm1Jgg>/Ahi1<tm1Jgg> PMID:21623382
- Atxn7 (ataxin 7): Atxn7<tm1Hzo>/Atxn7<tm1Hzo> PMID:22002997
- Cep290 (centrosomal protein 290): Cep290<tm1.1Jgg>/Cep290<tm1.1Jgg> PMID:21623382
- Clp1 (CLP1, cleavage and polyadenylation factor I subunit): Clp1<em1Slac>/Clp1<em2Slac> PMID:34548404
- Ctnna2 (catenin alpha 2): Ctnna2<cdf>/Ctnna2<cdf> PMID:11413545
- En1 (engrailed 1): En1<tm1(Otx2)Wrst>/En1<+> PMID:10490025
- En2 (engrailed 2): En2<tm1Alj>/En2<tm1Alj> PMID:1672471; En2<tm2Alj>/En2<tm2Alj> PMID:17537797
- Fgf17 (fibroblast growth factor 17): Fgf17<tm1Dor>/Fgf17<tm1Dor> PMID:10751172
- Fgfr1 (fibroblast growth factor receptor 1): Fgfr1<tm2Jrt>/Fgfr1<tm2Jrt> PMID:12682014; Fgfr1<tm6Jrt>/Fgfr1<tm6Jrt> PMID:12682014
- Kcnj6 (potassium inwardly-rectifying channel, subfamily J, member 6): Kcnj6<wv>/Kcnj6<wv> PMID:2723742; Kcnj6<wv>/Kcnj6<+> PMID:2723742
- Napa (N-ethylmaleimide sensitive fusion protein attachment protein alpha): Napa<hyh>/Napa<hyh> PMID:2364541
- Pax5 (paired box 5): Pax5<tm1Mbu>/Pax5<tm1Mbu> PMID:8790871
- Pax6 (paired box 6): Pax6<Sey-Neu>/Pax6<Sey-Neu> PMID:16289327; Pax6<Sey>/Pax6<Sey> PMID:16289327
- pogo (pogostick): pogo/pogo PMID:14685024
- Scyl1 (SCY1-like 1 (S. cerevisiae)): Scyl1<mdf>/Scyl1<mdf> PMID:17571074
- Tor1a (torsin family 1, member A (torsin A)): Tor1a<tm2Wtd>/Tor1a<+> PMID:21464304
- Zfp423 (zinc finger protein 423): Zfp423<tm1.2Ngc>/Zfp423<tm1.2Ngc> PMID:16943432
- Zic1 (zinc finger protein of the cerebellum 1): Zic1/Zic4<tm1Kjmi>/Zic1<+> PMID:15338008; Zic1<tm1Jaru>/Zic1<+> PMID:15338008
- Zic4 (zinc finger protein of the cerebellum 4): Zic1/Zic4<tm1Kjmi>/Zic4<+> PMID:15338008

Further genes annotated to more specific terms (20):
L1cam Trp53 Arcn1 Zic3 Ebf2 Tmem67 Wnt1 Cers1 Lmx1a Gabrb3 Chd7 Wwox Mks1 Npc1 Foxb1 Msx2 Cacna2d2 Unc5c Mid1 Erbb3
